intestinal development variant
Caenorhabditis elegans, WormBase phenotype annotations

Variations in the progression of the intestine over time from its initial formation to its mature structure compared to control.

Identifier: WBPhenotype:0000708
Parent terms: is a alimentary system development variant
Child terms with annotated genes: intestinal cell development variant (62); gut obstructed (10); excess intestinal cells (106); no Intestine (29)

Genes whose perturbation gives this phenotype (53):
- abi-1 (SH3 domain-containing protein): (RNAi) WBPaper00032282
- act-5 (Actin): (RNAi) WBPaper00025171
- apr-1 (Adenomatous polyposis coli protein;Adenomatous polyposis coli protein-related protein 1): (RNAi) WBPaper00037107
- arx-2 (Actin-related protein 2): (RNAi) WBPaper00032282
- C08F8.10 (ncRNA): (allele) WBPaper00039839
- cbp-1 (Protein cbp-1): (RNAi) WBPaper00003050; (RNAi) WBPaper00005101
- cdc-25.1 (M-phase inducer phosphatase cdc-25.1): (allele) WBPaper00005131
- clec-178 (C-type lectin domain-containing protein): (RNAi) WBPaper00026730
- crb-1 (uncharacterized protein): (RNAi) WBPaper00006400
- cye-1 (G1/S-specific cyclin-E): (RNAi) WBPaper00046960
- dlg-1 (Disks large homolog 1): (RNAi) WBPaper00006400
- dsh-2 (DiSHevelled related): (RNAi) WBPaper00024624; (RNAi) WBPaper00035593
- elt-2 (Transcription factor elt-2): (RNAi) WBPaper00031227
- end-1 (GATA-type domain-containing protein): (RNAi) WBPaper00026622
- end-3 (GATA-type domain-containing protein): (RNAi) WBPaper00026622
- erm-1 (Moesin/ezrin/radixin homolog 1): (allele) WB:WBVar00249709; (RNAi) WBPaper00006400
- F11C7.6 (UPF0506 domain-containing protein;Venom protein): (RNAi) WBPaper00006400
- fipp-1 (Pre-mRNA polyadenylation factor Fip1 domain-containing protein): (allele) WBPaper00046960
- frk-1 (Fer-related kinase 1): (RNAi) WBPaper00037107
- gex-2 (Cytoplasmic FMR1-interacting protein homolog): (RNAi) WBPaper00032282
- gld-2 (Poly(A) RNA polymerase gld-2;polynucleotide adenylyltransferase): (RNAi) WBPaper00046960
- gld-3 (Defective in germ line development protein 3): (RNAi) WBPaper00046960
- hda-1 (Histone deacetylase 1): (RNAi) WBPaper00003050; (RNAi) WBPaper00025192
- hmp-1 (Alpha-catenin-like protein hmp-1;Vinculin): (RNAi) WBPaper00006400
- icd-1 (Transcription factor BTF3 homolog): (RNAi) WBPaper00058664
- ire-1 (Serine/threonine-protein kinase;non-specific serine/threonine protein kinase): (RNAi) WBPaper00005044
- let-413 (PDZ domain-containing protein;Protein Scribble homolog let-413): (RNAi) WBPaper00006400
- lev-11 (Levamisole resistant protein 11;Tropomyosin;Tropomyosin isoforms a/b/d/f;Tropomyosin isoforms c/e): (RNAi) WBPaper00004944
- lin-12 (lin-12/Notch intracellular domain): (RNAi) WBPaper00004315
- lin-53 (putative histone-binding protein lin-53): (RNAi) WBPaper00003050
- lit-1 (Serine/threonine kinase NLK): (RNAi) WBPaper00026622
- lrr-1 (PIF1/LRR1 pleckstrin homology domain-containing protein): (RNAi) WBPaper00046960
- mig-5 (Segment polarity protein dishevelled homolog mig-5): (RNAi) WBPaper00024624; (RNAi) WBPaper00035593
- mom-2 (Protein mom-2): (RNAi) WBPaper00026622; (RNAi) WBPaper00035593
- mom-5 (Protein mom-5): (RNAi) WBPaper00035593
- neg-1 (Negative Effect on Gut development): (allele) WBPaper00046960; (RNAi) WBPaper00046960
- nhr-67 (Nuclear hormone receptor family member nhr-67): (allele) WBPaper00039839
- pek-1 (Eukaryotic translation initiation factor 2-alpha kinase pek-1): (RNAi) WBPaper00005044
- pop-1 (Protein pop-1): (RNAi) WBPaper00003331; (RNAi) WBPaper00026730
- pos-1 (RNA-binding protein pos-1): (RNAi) WBPaper00003382; (RNAi) WBPaper00003223
- R10E11.13 (ncRNA): (RNAi) WBPaper00003050
- R12E2.17 (ncRNA): (RNAi) WBPaper00046960
- rba-1 (putative histone-binding protein rba-1): (RNAi) WBPaper00003050; (RNAi) WBPaper00046960
- rev-1 (DNA repair protein REV1): (RNAi) WBPaper00046960
- rpn-8 (26S proteasome non-ATPase regulatory subunit 7): (RNAi) WBPaper00046960
- skn-1 (BZIP domain-containing protein;Protein skinhead-1): (RNAi) WBPaper00026622; (RNAi) WBPaper00026730
- src-1 (Tyrosine protein-kinase src-1): (RNAi) WBPaper00024624; (RNAi) WBPaper00026622; (RNAi) WBPaper00035593
- tap-1 (TGF-beta-activated kinase 1 and MAP3K7-binding protein 1): (RNAi) WBPaper00003574
- ulp-2 (Ubiquitin-like protease 2;Ubiquitin-like protease family profile domain-containing protein): (RNAi) WBPaper00048594
- wrm-1 (Armadillo repeat-containing protein wrm-1): (RNAi) WBPaper00037107
- xbp-1 (X-box-binding protein 1): (RNAi) WBPaper00005044
- xpo-1 (Exportin-1 C-terminal domain-containing protein;Importin N-terminal domain-containing protein): (RNAi) WBPaper00026736
- Y92H12A.t1 (tRNA-Arg): (RNAi) WBPaper00024624

Further genes annotated to more specific terms (163):
mbk-2, rnp-3, prp-9, par-1, prp-31, mog-5, hrpc-1, rsr-1, C33D12.17, rsp-2, par-5, eps-8, isy-1, tyms-1, lsm-7, tat-1, snr-6, emb-26, H30A04.2, plrg-1, mog-4, 21ur-14074, hrpa-1, ZK742.6, par-2,
droe-4, cki-2, eat-20, snr-4, rnp-5, mog-2, hut-1, vps-16, emb-13, mtr-4, spn-4, snr-1, snr-2, apm-3, exc-7, ost-1, gpch-1, snrp-200, rack-1, rbm-39, rnp-2, piga-1, repo-1, pbrm-1, alg-1,
cacn-1, glo-2, C16C10.4, mog-1, snrp-40.1, glo-3, sys-1, swsn-4, usp-39, skp-1, tbc-2, ubl-5, sap-49, oma-1, glo-1, mfap-1, cdk-1, par-4, syf-1, rnp-4, cki-1, vps-34, snu-66, med-1, sma-5,
R06B9.7, dcr-1, prp-21, ddx-15, gut-2, pie-1, glo-4, snr-5, snrp-3, let-858, txdc-9, ruvb-1, lmp-1, cyn-11, sftb-1, rsp-4, prp-6, swsn-1, lsm-6, ceh-31, uaf-2, ddx-23, prp-3, stip-1, prp-40,
emb-21, snrp-40.2, sluh-7, eftu-2, cad-1, kin-19, emb-34, prp-8, ZK742.4, Y116A8C.50, bud-31, F58E10.8, nssp-65, 21ur-13119, med-2, mex-1, sfa-1, mes-1, elt-7, tlf-1, prp-17, apb-3, cdc-5L, teg-4, vps-41,
gsk-3, cel-1, cbs-1, mig-14, bcas-2, syf-3, skr-9, rsr-2, ZK742.3, 21ur-14058, rsp-6, prp-4, smg-1, syf-2, prp-38, rbm-34, mom-1, ric-7, prp-19, snr-7, mom-4, mex-6, emb-4, rsp-3, mag-1,
pabp-2, gen-1, rsp-1, T01B7.13, snu-13, snr-3, npr-20, prp-18, lin-62, pgp-2, glp-1, pab-1, pad-2
